microRNA set: Carcinoma, Gingival
Species: Homo sapiens
Database: miEAA, HMDD precursor

microRNAs (2):
hsa-mir-214 hsa-mir-31
